Organism: Mus musculus
Source: MSigDB 2026.2.Mm, GO biological process

Members (53):
- Rhoa (ras homolog family member A)
- Pon3 (paraoxonase 3)
- Stat3 (signal transducer and activator of transcription 3)
- Sirt3 (sirtuin 3)
- Abcd2 (ATP-binding cassette, sub-family D member 2)
- Hk2 (hexokinase 2)
- Ins2 (insulin II)
- Hif1a (hypoxia inducible factor 1, alpha subunit)
- Vdac1 (voltage-dependent anion channel 1)
- Mt3 (metallothionein 3)
- Pax2 (paired box 2)
- Ins1 (insulin I)
- Park7 (Parkinson disease (autosomal recessive, early onset) 7)
- Tigar (Trp53 induced glycolysis regulatory phosphatase)
- Abcb7 (ATP-binding cassette, sub-family B member 7)
- Cryab (crystallin, alpha B)
- Crp (C-reactive protein, pentraxin-related)
- Ctns (cystinosis, nephropathic)
- Ptgr1 (prostaglandin reductase 1)
- Mycn (Mycn proto-oncogene, bHLH transcription factor)
- Bcr (BCR activator of RhoGEF and GTPase)
- Hdac6 (histone deacetylase 6)
- Abcd1 (ATP-binding cassette, sub-family D member 1)
- Prkn (parkin RBR E3 ubiquitin protein ligase)
- Ndufc2 (NADH:ubiquinone oxidoreductase subunit C2)
- Ndufa4l2
- Pink1 (PTEN induced putative kinase 1)
- Cflar (CASP8 and FADD-like apoptosis regulator)
- Map3k7 (mitogen-activated protein kinase kinase kinase 7)
- Tfap2a (transcription factor AP-2, alpha)
- Acp5 (acid phosphatase 5, tartrate resistant)
- Brca1 (breast cancer 1, early onset)
- Adcy10 (adenylate cyclase 10)
- G6pdx (glucose-6-phosphate dehydrogenase X-linked)
- Smarca4 (SWI/SNF related, matrix associated, actin dependent regulator of chromatin, subfamily a, member 4)
- Ppara (peroxisome proliferator activated receptor alpha)
- Mfn2 (mitofusin 2)
- Hbp1 (high mobility group box transcription factor 1)
- Esr2 (estrogen receptor 2 (beta))
- Akt1 (Akt serine/threonine kinase 1)
- Sirt1 (sirtuin 1)
- Plin5 (perilipin 5)
- Hspd1 (heat shock protein 1 (chaperonin))
- Trim30a (tripartite motif-containing 30A)
- Mpv17l (Mpv17 transgene, kidney disease mutant-like)
- Sirt5 (sirtuin 5)
- Mmp3 (matrix metallopeptidase 3)
- Fyn (Fyn proto-oncogene, Src family tyrosine kinase)
- Trp53 (transformation related protein 53)
- Sirt2 (sirtuin 2)
- Car3
- G6pd2 (glucose-6-phosphate dehydrogenase 2)
- Birc3 (baculoviral IAP repeat-containing 3)

Gene list: GOBP_NEGATIVE_REGULATION_OF_REACTIVE_OXYGEN_SPECIES_METABOLIC_PROCESS
negative regulation of reactive oxygen species metabolic process
Exact source: GO:2000378
